# PD071152

Organism: Homo sapiens
Source: Probes & Drugs

Targets (7):
- CYP2D6 (cytochrome P450 family 2 subfamily D member 6 (gene/pseudogene)): biochemical pActivity 7.9
- CYP1A2 (cytochrome P450 family 1 subfamily A member 2): biochemical pActivity 4.5
- CYP3A4 (cytochrome P450 family 3 subfamily A member 4): biochemical pActivity 4.6
- HTR2B (5-hydroxytryptamine receptor 2B): biochemical pActivity 8.28
- HTR2C (5-hydroxytryptamine receptor 2C): biochemical pActivity 6.21
- KDM4E (lysine demethylase 4E): biochemical pActivity 4.6
- HTR2A (5-hydroxytryptamine receptor 2A): biochemical pActivity 8.28
